# 1,4-DIMETHOXYANTHRAQUINONE

Organism: Homo sapiens
Source: DGIdb

Targets (10):
- ALDH1A1 (aldehyde dehydrogenase 1 family member A1): DTC
- DUSP3 (dual specificity phosphatase 3): DTC
- ERG (ETS transcription factor ERG): DTC
- MAPT (microtubule associated protein tau): DTC
- PLK1 (polo like kinase 1): DTC
- RAPGEF3 (Rap guanine nucleotide exchange factor 3): DTC
- RAPGEF4 (Rap guanine nucleotide exchange factor 4): DTC
- TARDBP (TAR DNA binding protein): DTC
- TSG101 (tumor susceptibility 101): DTC
- USP1 (ubiquitin specific peptidase 1): DTC
